alcoholic liver cirrhosis
Homo sapiens, Alliance of Genome Resources disease annotations

FIBROSIS of the hepatic parenchyma due to chronic excess ALCOHOL DRINKING.

Identifier: DOID:14018
Synonyms: Alcoholic Cirrhosis; alcoholic cirrhosis of liver; alcoholic hepatic cirrhosis; Laennec's cirrhosis; Laennec's cirrhosis, alcoholic; portal cirrhosis
Parent terms: is a alcohol-associated liver disease; is a liver cirrhosis
Evidence codes: IAGP association of genotype and phenotype; IDA direct assay; IEA electronic annotation; IEP expression pattern; IMP mutant phenotype

Associated genes (29):
- C3 (complement C3): marker, IEP PMID:9176087
- TLR4 (toll like receptor 4): marker, IEP PMID:18433921
- SERPINE1 (serpin family E member 1): implicated, IAGP PMID:25987440
- DDR2 (discoidin domain receptor tyrosine kinase 2): implicated via orthology, IEA based on Ddr2 (Rno) | marker via orthology, IEA based on Ddr2 (Rno)
- TLR2 (toll like receptor 2): marker, IEP PMID:18433921
- FABP2 (fatty acid binding protein 2): implicated, IAGP PMID:16289894
- CNP (2',3'-cyclic nucleotide 3' phosphodiesterase): marker, IEP PMID:16205370
- LEP (leptin): implicated via orthology, IEA based on Lep (Rno) | implicated, IDA PMID:29912265
- VWF (von Willebrand factor): marker, IEP PMID:33954832
- MMP13 (matrix metallopeptidase 13): marker via orthology, IEA based on Mmp13 (Rno)
- TLR9 (toll like receptor 9): marker, IEP PMID:18433921
- TGFB1 (transforming growth factor beta 1): marker via orthology, IEA based on Tgfb1 (Rno)
- SERPINF1 (serpin family F member 1): marker, IEP PMID:27748324
- ALDH2 (aldehyde dehydrogenase 2 family member): implicated, IAGP PMID:23550892; IAGP PMID:11051375; IAGP PMID:29779728
- TG (thyroglobulin): implicated, IDA PMID:6883738
- SMAD3 (SMAD family member 3): marker via orthology, IEA based on Smad3 (Rno)
- DDR1 (discoidin domain receptor tyrosine kinase 1): marker, IEP PMID:33173221
- CYP2E1 (cytochrome P450 family 2 subfamily E member 1): implicated, IMP PMID:29404441
- MTHFR (methylenetetrahydrofolate reductase): implicated, IAGP PMID:25987440
- PLAU (plasminogen activator, urokinase): implicated via orthology, IEA based on Plau (Rno)
- JAK2 (Janus kinase 2): marker, IEP PMID:24619965
- IL18BP (interleukin 18 binding protein): marker, IEP PMID:15566508
- IL6 (interleukin 6): marker via orthology, IEA based on Il6 (Rno) | marker, IEP PMID:21236309
- SOD2 (superoxide dismutase 2): implicated, IAGP PMID:26873981
- CRP (C-reactive protein): marker, IEP PMID:22441510
- MIR122 (microRNA 122): marker, IEP PMID:28987423
- NR1D1 (nuclear receptor subfamily 1 group D member 1): marker, IEP PMID:24497272
- ACTG2 (actin gamma 2, smooth muscle): marker via orthology, IEA based on Actg2 (Rno)
- GABRG2 (gamma-aminobutyric acid type A receptor subunit gamma2): implicated, IAGP PMID:19428381
